Organism: Homo sapiens
Source: DSigDB
Evidence: ChEMBL activity

Targets (4):
- KDM4A (lysine demethylase 4A): Potency 79432.8 nM
- EHMT2 (euchromatic histone lysine methyltransferase 2): Potency 35481.3 nM
- CYP3A4 (cytochrome P450 family 3 subfamily A member 4): Potency 6309.6 nM
- GFER (growth factor, augmenter of liver regeneration): AC50 7499.0 nM

Compound: Phenelzine sulfate
